microvillus membrane
Danio rerio, Gene Ontology annotations

The portion of the plasma membrane surrounding a microvillus.

Identifier: GO:0031528
Parent terms: is a cell projection membrane; part of microvillus
Aspect: cellular component
Evidence codes: IEA electronic annotation

Genes annotated directly (3):
- prom1a (prominin 1a): located in, IEA
- prom1b (prominin 1 b): located in, IEA
- slc7a11 (solute carrier family 7 member 11): located in, IEA
